Organism: Homo sapiens
Source: Harmonizome dataset GO Molecular Function Annotations 2025
Set type: molecular function
Association: gene-molecular function associations from curated gene annotations
Measurement: association by literature curation

Genes (1):
KCNN4

Gene set: intermediate conductance calcium-activated potassium channel activity
Catalysis of the transmembrane transfer of potassium by a channel with a unit conductance of 20 to 85 picoSiemens that opens in response to stimulus by internal calcium ions. Intermediate conductance calcium-activated potassium channels are more sensitive to calcium than are large conductance calcium-activated potassium channels. Transport by a channel involves catalysis of facilitated diffusion of a solute (by an energy-independent process) involving passage through a transmembrane aqueous pore or channel, without evidence for a carrier-mediated mechanism. (Gene Ontology, GO_0022894)
Link: http://amigo.geneontology.org/amigo/term/GO:0022894
